Transcription factor: FOXG1 (forkhead box G1)
Species: Homo sapiens
Database: ChEA3 tissue library, retina
Content: genes co-expressed with the factor in samples of this tissue

Co-expressed genes (300):
CLXN RP11-848G14.2 PCDHA6 MCC VCPKMT CD207 C7orf33 SLC6A18 SINHCAF STRADB RP4-595K12.2 PPP2R5E RP11-1305N21.3 GPR62 REM2 TMX1 CRABP2 TMEM132B ODR4 ZNF721 ARL5B RCBTB1 DNAAF2 SYK PLPPR5
CCT6A2P HSF2 KARS1P2 SMC3 NCBP2 DNAJC12 RPL18P11 DDHD2 ZNG1A ZNF669 KIF12 DPP10 CCNJ PIBF1 TCF24 KLHL23 NEUROG1 VXN PCDHB2 INHBB BEND4 PMS1 IQCB1 SYCP2L SVBP
RAB39A SHLD3 CDK8 TADA1 MTX3 NT5C3A MRPS31P5 CEP85L LRCH1 BRMS1L PPP4R3A ZNF354A TGFBR1 ZNG1B CDKN2AIP ZNF138 SIRT1 PRICKLE2 SPATA46 RFXAP CCDC112 CNOT7 CCT6A3P PLPPR4 HES6
ENAH CETN3 SEMA6D SNAPC3 FASTKD1 TIAM2 PAPOLA MTF2 ZDHHC22 MMD2 RP11-327P2.7 TATDN3 ZSCAN12 NFXL1 PELI1 MLLT10 SMARCA5 FAM117B ZBTB26 ELAPOR2 SLC16A9 ZCCHC10 AC005229.5 PTBP2 PCDHA3
PCNX4 ZBBX TRIT1 YAE1 LONRF1 CCDC138 PPAT ROBO2 TCERG1 PCDHA2 RPL31P52 DICER1 NVL DHX36 EXOC5 PCDHA11 CLEC4F PCDHB16 C6orf118 EGFLAM PLCL2 SLC22A23 JMY GPR19 DCP1A
SFXN1 RP11-83M16.4 PHOSPHO2 RP11-460N11.2 PSPC1 DOCK8 ARHGEF25 ISOC1 CCDC82 ZSCAN16 ZNF670 GPRIN3 RP11-540B6.3 AL109927.1 BCL11A ZHX1-C8orf76 KLF2P1 HNRNPC SLC36A4 CCNT2 MRPS31 RP11-415I12.2 PRPF39 NUP133 CNGA3
TBX10 DIS3 RP11-496H1.1 LARP1B TAF1A PSIP1 LDLRAD3 CNTN1 RBM8A CRACD GDPD1 CREB3L4 RP11-540B6.2 NAA25 TFAMP1 RBAK LIN28B RP11-50D9.4 ALK ZHX1 MACO1 PCDHA1 RP11-168A11.4 MARK3 MTMR6
SRSF12 PCDHA8 MTMR2 DNAJC8P1 THUMPD2 RAD1P2 RP11-119H12.4 KPNA1 POTEF C1orf52 KCNH6 GLCCI1 GFY ZNF589 TMEM170B WDR75 ZMYM2 RIOX2 MCMDC2 HERC2P10 RIOK2 BCLAF1 CBR4 RIIAD1 CCDC88C
CHRNB4 RBBP4 AC090774.2 RPL30P7 PAPOLG STAT4 COG3 LRRC40 CTAGE3P PRPF40A RP11-15J10.1 FBXO45 AURKAP1 YEATS4 FZD3 MAML3 AC069282.6 TAL2 TMEM260 ACVR2B AC007256.5 COX11P1 HLTF TRAK2 SPAST
CIMIP2C MATR3 QSOX2 TRMT11 ZNF488 LRRC9 GEMIN2 THAP9 ZBTB39 SASS6 PRKAB2 NSUN6 POU3F4 YEATS2 TTC8 AASDHPPT AC243790.1 RP11-350D17.3 PLAAT1 TCAF1 DHX9 RP11-155G14.5 CERKL FAN1 PBRM1
RNF214 PCDHA5 LRRC10B SMARCAD1 USPL1 NEMF LIAS SECISBP2 ZBTB18 ZNF33B PIGF DOC2GP OPA1 CHD1 WDCP ATF7IP UBE2V2 FOXN2 USP49 CCDC183 RAPGEF5 BICD1 AC024937.6 RNF183 RP11-267M23.6
FARP2 NUFIP1 RCOR3 NDUFAF7 TBX20 MYCL KDM1A TBC1D23 ZNF197 GUF1 SLC39A10 MED6 SRSF10 CCNL2P1 SCG3 MRS2 CDH12P2 DYNLT2 LEMD1 INSM2 ZMYM5 MRPS18AP1 FIGLA RP11-369K16.1 POLR2B
